histone chaperone activity (GO:0140713)
Homo sapiens, miEAA, GO Annotations indirect mature

microRNAs (290):
hsa-miR-4802-5p, hsa-miR-3124-3p, hsa-miR-548as-3p, hsa-miR-6070, hsa-miR-206, hsa-miR-10b-5p, hsa-miR-607, hsa-miR-6857-5p, hsa-miR-4510, hsa-miR-519a-3p, hsa-miR-203b-5p, hsa-miR-5590-5p, hsa-miR-4775, hsa-miR-4722-3p, hsa-miR-4672, hsa-miR-543, hsa-miR-2116-5p, hsa-miR-4708-3p, hsa-miR-642b-5p, hsa-miR-520h, hsa-miR-92b-3p, hsa-miR-6727-3p, hsa-miR-6130, hsa-miR-1537-5p, hsa-miR-194-5p,
hsa-miR-5002-5p, hsa-miR-483-5p, hsa-miR-32-5p, hsa-miR-1277-5p, hsa-miR-6834-3p, hsa-miR-4478, hsa-miR-6715a-3p, hsa-miR-3910, hsa-miR-513c-3p, hsa-miR-2110, hsa-miR-7151-3p, hsa-miR-1976, hsa-miR-940, hsa-miR-4638-3p, hsa-miR-599, hsa-miR-4662b, hsa-miR-660-5p, hsa-miR-485-5p, hsa-miR-561-3p, hsa-miR-302c-5p, hsa-miR-7856-5p, hsa-miR-4271, hsa-miR-520e-3p, hsa-miR-26b-5p, hsa-miR-186-5p,
hsa-miR-6747-3p, hsa-miR-4678, hsa-miR-4302, hsa-miR-519c-3p, hsa-miR-4725-3p, hsa-miR-513a-3p, hsa-let-7e-5p, hsa-miR-3133, hsa-miR-3161, hsa-miR-519b-3p, hsa-miR-4677-3p, hsa-miR-6516-3p, hsa-miR-4707-5p, hsa-miR-4524b-3p, hsa-miR-2053, hsa-miR-7-5p, hsa-miR-3654, hsa-miR-6768-5p, hsa-miR-30b-5p, hsa-miR-132-3p, hsa-miR-6780b-5p, hsa-miR-302c-3p, hsa-miR-3065-5p, hsa-miR-520b-3p, hsa-miR-8060,
hsa-miR-3941, hsa-miR-613, hsa-miR-582-5p, hsa-miR-4742-3p, hsa-miR-98-5p, hsa-miR-216b-5p, hsa-miR-4316, hsa-miR-5587-3p, hsa-miR-6504-3p, hsa-miR-6893-5p, hsa-miR-4426, hsa-miR-3126-5p, hsa-miR-569, hsa-miR-4632-3p, hsa-miR-4435, hsa-miR-5699-3p, hsa-miR-302e, hsa-miR-877-3p, hsa-miR-3978, hsa-miR-193b-3p, hsa-miR-6763-3p, hsa-miR-4433b-5p, hsa-miR-93-5p, hsa-miR-6732-3p, hsa-miR-6875-5p,
hsa-miR-148b-5p, hsa-miR-6801-5p, hsa-miR-497-3p, hsa-let-7b-5p, hsa-miR-520d-3p, hsa-miR-520c-3p, hsa-miR-506-3p, hsa-miR-548ay-3p, hsa-miR-6778-3p, hsa-miR-548l, hsa-miR-619-5p, hsa-miR-18a-3p, hsa-miR-5011-5p, hsa-miR-520g-3p, hsa-miR-411-3p, hsa-miR-3929, hsa-miR-6771-5p, hsa-miR-4710, hsa-miR-302a-3p, hsa-miR-6718-5p, hsa-miR-665, hsa-miR-1303, hsa-miR-5003-3p, hsa-let-7f-5p, hsa-miR-6834-5p,
hsa-miR-298, hsa-miR-196a-3p, hsa-miR-1-3p, hsa-miR-615-3p, hsa-miR-124-3p, hsa-miR-552-5p, hsa-miR-4751, hsa-miR-4261, hsa-miR-491-5p, hsa-miR-466, hsa-miR-5687, hsa-miR-30e-5p, hsa-miR-30a-5p, hsa-miR-7160-5p, hsa-miR-556-3p, hsa-miR-4724-5p, hsa-miR-190a-3p, hsa-miR-3658, hsa-miR-4450, hsa-miR-593-3p, hsa-miR-30c-5p, hsa-miR-6793-3p, hsa-miR-4722-5p, hsa-miR-548ap-3p, hsa-miR-664b-3p,
hsa-miR-4282, hsa-miR-10a-5p, hsa-miR-212-3p, hsa-miR-363-3p, hsa-miR-548at-3p, hsa-miR-579-3p, hsa-miR-6127, hsa-miR-545-5p, hsa-miR-3925-5p, hsa-let-7d-5p, hsa-miR-4500, hsa-miR-6851-5p, hsa-miR-6809-5p, hsa-miR-6509-5p, hsa-miR-4659a-5p, hsa-miR-4768-3p, hsa-miR-23a-3p, hsa-miR-16-2-3p, hsa-miR-5591-3p, hsa-miR-4735-5p, hsa-miR-590-3p, hsa-miR-606, hsa-miR-548aa, hsa-miR-101-3p, hsa-miR-4662a-5p,
hsa-miR-130a-5p, hsa-miR-193b-5p, hsa-miR-20a-5p, hsa-miR-130b-5p, hsa-miR-197-3p, hsa-miR-411-5p, hsa-miR-214-3p, hsa-miR-6884-5p, hsa-miR-6895-3p, hsa-miR-4647, hsa-miR-340-5p, hsa-miR-548k, hsa-miR-4803, hsa-miR-4755-3p, hsa-miR-6762-3p, hsa-miR-3117-5p, hsa-miR-4776-3p, hsa-miR-196a-5p, hsa-miR-6888-3p, hsa-miR-1827, hsa-miR-339-5p, hsa-miR-6733-3p, hsa-miR-128-3p, hsa-miR-6874-3p, hsa-miR-96-3p,
hsa-miR-202-3p, hsa-miR-7154-5p, hsa-miR-873-5p, hsa-miR-19b-3p, hsa-miR-655-5p, hsa-miR-23b-3p, hsa-miR-6818-3p, hsa-miR-5580-5p, hsa-miR-6845-3p, hsa-miR-4438, hsa-miR-5584-3p, hsa-miR-4684-5p, hsa-miR-331-5p, hsa-miR-130b-3p, hsa-miR-6129, hsa-miR-379-3p, hsa-miR-4668-5p, hsa-miR-6808-5p, hsa-miR-649, hsa-miR-3123, hsa-miR-3120-5p, hsa-miR-6746-5p, hsa-miR-548av-5p, hsa-miR-555, hsa-miR-372-3p,
hsa-miR-512-5p, hsa-miR-6832-5p, hsa-miR-449b-3p, hsa-miR-3159, hsa-miR-3168, hsa-miR-4458, hsa-miR-3190-5p, hsa-miR-195-3p, hsa-miR-520a-3p, hsa-miR-367-3p, hsa-miR-4649-3p, hsa-miR-302b-3p, hsa-miR-4477b, hsa-miR-4797-3p, hsa-miR-510-5p, hsa-let-7i-5p, hsa-miR-4635, hsa-miR-454-5p, hsa-miR-92a-3p, hsa-miR-3613-3p, hsa-miR-5692a, hsa-miR-3689d, hsa-miR-5684, hsa-miR-4659b-5p, hsa-miR-30d-5p,
hsa-miR-6077, hsa-miR-126-5p, hsa-let-7g-5p, hsa-miR-3064-3p, hsa-miR-92a-2-5p, hsa-miR-3606-3p, hsa-miR-302d-3p, hsa-miR-196b-5p, hsa-let-7a-5p, hsa-miR-16-1-3p, hsa-miR-3143, hsa-miR-3973, hsa-miR-23c, hsa-miR-8054, hsa-miR-6757-3p, hsa-miR-6716-5p, hsa-miR-6777-3p, hsa-miR-17-5p, hsa-let-7c-5p, hsa-miR-4301, hsa-miR-25-3p, hsa-miR-6133, hsa-miR-6883-3p, hsa-miR-1294, hsa-miR-373-3p,
hsa-miR-548t-3p, hsa-miR-548n, hsa-miR-5690, hsa-miR-548at-5p, hsa-miR-324-5p, hsa-miR-7977, hsa-miR-4421, hsa-miR-3714, hsa-miR-6083, hsa-miR-3677-5p, hsa-miR-30a-3p, hsa-miR-4433a-5p, hsa-miR-490-3p, hsa-miR-6505-5p, hsa-miR-4802-3p
